GO term: siRNA 3'-end processing
Species: Mus musculus
Database: Gene Ontology annotations
Description: The process of forming the mature 3' end of a siRNA molecule.
Identifier: GO:1990432
Synonyms: siRNA 3' end processing; small interfering RNA 3'-end processing
Parent terms: is a regulatory ncRNA 3'-end processing
Aspect: biological process
Evidence codes: IBA biological aspect of ancestor

Genes annotated directly (2):
- Pnldc1 (poly(A)-specific ribonuclease (PARN)-like domain containing 1): involved in, IBA
- Parn (poly(A)-specific ribonuclease (deadenylation nuclease)): involved in, IBA
